# ZNF665 (zinc finger protein 665)

Organism: Homo sapiens
Source: ChEA3 tissue library, hematopoietic
Content: genes co-expressed with the factor in samples of this tissue

Co-expressed genes (300):
TAS2R14, MTND3P16, AC007326.12, CYCSP40, OR2G2, MT3, CTD-2267D19.4, RP5-1132H15.2, FMO11P, AC018880.1, ILF2P2, RPL35AP12, SLC25A51P3, MSANTD3, RPL5P16, ZNF33CP, RP11-216M21.4, CRIPTOP5, SIRPAP1, HSPE1P14, CTD-2267D19.7, RP11-420H19.1, TRPV5, KRT2, ACTG1P13,
RP11-81M19.1, RP4-539M6.18, CTD-2110K23.1, RP11-244H18.4, PEBP1P1, RP11-1079K10.1, SLC5A2, GPR135, LRRC3B, RNF145, RP11-213G2.3, RP11-1217F2.17, CTA-714B7.4, ADCY10P1, SUGT1P3, DUSP5P2, UBE2Q2P1, MLANA, MARCHF8, SPIRE2, DNHD1, RPL9P16, TAF6L, CHKA, EXOSC10,
RPL5P18, HMGN2P47, DDX55, DUSP21, IGHVIII-20-2, TPT1P2, TRIM64DP, RP11-435O11.5, AC012501.3, GCM2, SPG7, NSG1, KRTAP7-1, AC025750.7, RP11-632K20.8, SHROOM3, ACOXL, VDAC1P8, AAMDC, TECTB, NSRP1, HSPD1P6, RP11-235E17.2, ARMC5, RP11-33E15.1,
DRG2, SERPINB11, POLR3GP2, RCC2P6, RPL23AP75, TIGD6, NFASC, MAB21L3, GHR, FRMPD3, SMPD4P1, MTND5P7, CTD-2245F17.3, MRPL18, RASGRF1, NIM1K, MORF4, EID2B, NEMF, MARVELD3, RPS6P20, RPL21P41, AC105342.1, KCNE4, STAC2,
MINK1, PEAK1, GDF5, PPARG, CYP4F62P, FBXO27, CTC-281F24.3, SCIN, P2RY6, DNAH10OS, AC005086.3, RDH16, DOCK8-AS1, LGI2, MESP2, MTND1P36, RP11-410L14.1, RPL5P15, SLC17A1, CFAP206, RP11-271C24.3, GP2, CPAMD8, FUT2, C2orf92,
GGT6, BEND2, ZNF382, DAZAP2P1, AP006285.1, AP006285.2, LENG9, SBK1, PEX13, RBCK1, MOGAT3, CAMK2B, SSPOP, KCNK3, APBA1, RBFOX3, KB-1980E6.2, RP11-288G3.4, SSTR2, UTP18, SACK1F, SLC1A6, RP11-503N18.5, OR4A14P, PEX26,
SLC24A2, SLC7A14, PDP2, FAM3A, ABCC3, IGHVII-28-2, WDPCP, EFCAB12, OPA3, HMGB1P12, PLXNA3, MYH7B, NOS1, ZNF713, ATP1A2, RP11-462B18.1, ELMOD1, PLPP2, SPINK9, SHH, HNRNPH3, MYCBPAP, ZNF320, GRAMD4P3, ZNF683,
RASEF, LGI1, RPL34P33, KCNJ5, PPP1R13L, PUS1, PINLYP, GALNT9, RPS18P13, ZNF554, CDH8, CFAP69, PLA2G4C, RXYLT1, AC073065.3, PIGR, RP5-1193P9.2, CTB-147N14.7, IGHVII-62-1, RP11-17E15.1, RP11-529J17.5, FXYD6P3, RP11-627K11.5, AC005042.1, AC006499.9,
AC007322.5, AC008622.1, AC008641.1, AC011380.1, AC012363.1, AC016734.1, AC018902.1, AC022210.1, AC026449.1, AC055866.1, AC069499.1, AC073130.2, AC091304.1, AC098784.1, AC104581.1, AC105009.1, AC126407.1, AL049872.1, AL138751.1, AL158839.1, AL356135.1, AP001888.1, CR759815.1, CR847794.1, CT476828.15,
CT476828.7, CT476828.8, CTD-2031P19.4, GU182354.5, GU182358.3, HCG19P, IGHD1-1, IGHD1-14, IGHD1-20, IGHD1-26, IGHD1-7, IGHD1OR15-1A, IGHD1OR15-1B, IGHD2-21, IGHD4-11, IGHD4-17, IGHD4-23, IGHD4-4, IGHD4OR15-4A, IGHD4OR15-4B, IGHD5-12, IGHD5-18, IGHD5-24, IGHD5-5, IGHD5OR15-5A,
IGHD5OR15-5B, IGHD6-13, IGHD6-19, IGHD6-25, IGHD6-6, IGHD7-27, IGHV1OR16-2, IGHVIII-22-2, KRT18P53, NMTRS-TGA3-1, RP1-66C13.2, RP11-145M9.2, RP11-157B13.10, RP11-23E10.5, RP11-324E6.8, RP11-395E19.5, RP11-432M8.4, RP11-435I10.6, RP11-467N20.8, RP11-552E4.4, RP6-166C19.17, RP6-166C19.18, RP6-166C19.20, RP6-166C19.23, RPL41P5,
TRBD1, TRDD1, TRDD2, TRDD3, TSPY16P, USP9YP22, USP9YP24, WI2-1043J20.1, GS1-388B5.8, AC087651.1, TSPY21P, RP11-483E23.12, RP11-536P16.11, CH17-184J24.5, AC087499.8, AC063956.1, AC063956.2, RP11-507A3.1, RP11-105L10.1, CTD-2057D4.2, CT47A6, RP13-177J6.1, RP13-177J6.2, DNAAF1, TRAPPC2P9
